pre-mRNA intronic pyrimidine-rich binding
Homo sapiens, Gene Ontology annotations

Binding to a pyrimidine-rich (CU-rich) intronic sequence of a pre-messenger RNA (pre-mRNA).

Identifier: GO:0097158
Synonyms: pre-messenger RNA intronic pyrimidine-rich binding
Parent terms: is a pre-mRNA intronic binding
Aspect: molecular function
Evidence codes: IDA direct assay

Genes annotated directly (2):
- ELAVL4 (ELAV like RNA binding protein 4): enables, IDA PMID:17035636
- RBM4 (RNA binding motif protein 4): enables, IDA PMID:16260624; IDA PMID:16777844
